Organism: Homo sapiens
Source: miEAA, NPInter precursor

microRNAs (1):
hsa-mir-122

microRNA set: NONHSAG000982
